microRNA set: glycine receptor clustering (GO:0072579)
Species: Homo sapiens
Database: miEAA, GO Annotations indirect mature

microRNAs (2):
- hsa-let-7b-5p
- hsa-miR-375-3p
